Set: protein ubiquitination (GO:0016567)
Species: Danio rerio
Database: FishEnrichr library GO Biological Process GeneRIF Predicted zscore
Set type: genes predicted for the term from their co-expression with genes already linked to it

Genes (89):
ccdc80, fermt2, lamb1a, actn2b, gata4, inppl1a, hspg2, ldb3a, kcnh6a, tmem88a, cav1, popdc1, foxc1a, vdac2, mustn1b, plod1a, akt2, bmp10, tpm4a, fgf3, cdh5, rnf207b, amotl2a, ephb4b, ewsr1a,
ppp2r3a, itga5, nkx2-5, zeb1b, efnb2b, tgfb3, gna12a, gas6, spry4, nppa, ism1, vgll4b, ltbp3, dtnba, heg1, myh10, vclb, wls, yap1, rock2a, tbx20, rhoua, ahr2, jam3b, tnnt2a,
eng, krt8, nppb, rbp3, myo1cb, ehd1b, gata6, hspb7, popdc2, myo18ab, gpc4, tp53bp2a, dusp6, mical2a, plxnb2a.1, mef2ca, alcamb, lrrc39, cdh2, igf2b, wwtr1, tgfb2, notch1b, mcamb, trpv4,
trim63a, il6st, aqp8a.1, flt1, macf1a, msna, kdrl, igfbp6b, wnt5b, msrb3, foxc1b, kdr, slc16a1b, hspb11
